NCIH1437
Homo sapiens, Harmonizome dataset Achilles Cell Line Gene Essentiality Profiles

Set type: cell line
Association: gene-cell line associations by sensitivity of cell line to gene knockdown
Measurement: relative cell proliferation

Increased fitness (224):
GPR160, ADAM29, PCDHAC1, ZNF780B, LCK, NOP16, SIX4, CYBA, PAPPA, XBP1, TAS1R2, PRDX1, PARP14, SOHLH1, CPAP, POFUT2, FOXI1, SLC35E2B, PCDHA4, EBF1, NAT8, TSC2, IKBKG, USP2, CPA4,
POU2AF1, JUNB, TSC1, CELF3, PLAGL2, RMC1, ENTPD3, STAT5B, HLA-DQB2, DYRK1B, CCL7, UGT1A3, FBN2, TERF1, SBNO1, HHEX, DMAC2L, ZFP64, ZNF91, ZNF485, PSMD4, RALGAPA1, PTPN12, S1PR3, F3,
MITF, TRIM24, SULF1, CLCA1, FLT1, SOX30, IL16, GPR22, RNF212, HNMT, LOC650157, NDST1, ILF2, PITPNM1, DCP1A, CHUK, ZMYM1, HNRNPU, POLL, UBE4B, ABCA7, PARP6, GRIA2, PGAM1, HMGN1,
RDH10, MMP19, AASDHPPT, NCAN, TLE1, UBL3, UTRN, IL12A, DUS1L, EPM2A, MPL, WFDC11, SLC5A3, FAM3C, NFATC3, HTR7, SLC22A7, FER, GPR155, TMPO, ATP13A2, ADPGK, CD320, RBP5, CCKBR,
NLRP3, NAMPT, PBK, MYOC, PPM1M, SHC1, ABCB1, IDH1, IFNA2, ITGB3BP, HSDL1, CIRSR, RNF181, RBKS, TXN, FBXO11, DDX19B, DPP8, MCM2, CYP1A2, SLC25A40, RPH3A, GYS2, UGT1A4, EMX1,
NCOR1, SYCP2L, MS4A4A, ZNF711, UBE2D1, OR7E91P, ZNF665, CTPS2, TMPRSS11D, NUDT9, MKX, TXNDC17, ECHS1, GSK3B, LPP, DICER1, RPS6KC1, ANK3, TGFA, TBX21, ATF6, RAB5B, CKM, CYP26A1, FKBP9,
HDAC1, LEP, H1-9P, UBE2E3, KLF15, ERVW-1, SF3B4, ID4, APBB3, NTSR2, ELP1, ADGRE5, NPC1, OR52W1, VRK3, ALDH8A1, MSANTD2, PDCL, DDX6, ATP2C1, IFNA7, CLCNKB, GALNT13, HMSD, SUPT16H,
RNF24, CDC37, IGBP1, UBE2D2, RAF1, OR56B1, TEAD1, CHRFAM7A, APOC3, CASP8, GLS, SRM, TRPM1, USP30, EBAG9, RAP1B, SPINK1, ZNF362, SERPING1, HNRNPA3P1, UGT1A5, LILRA3, RBBP7, CHD6, SSBP2,
ALX4, SLC37A2, HIVEP1, BRIP1, IFNA21, HNRNPA3, TEC, TAS2R5, RAB35, BIRC8, ACOT12, CXCL10, BMP6, STX1B, CNOT7, USP9X, SERPINB12, UBE3A, CD34, ZNF680, OR10J1, EDA, CNGA3, BMP7

Decreased fitness (263):
NME1-NME2, CNGB1, KRT18, LOC93432, NFIC, IRS2, PCDHGB1, LANCL1, KLHL9, SOX7, CYP2D6, CBR3, KDM5D, LRP6, USP1, RFX1, DRD4, MAP3K21, URI1, FUBP3, FOXD1, GJA3, PPP2R3A, PSMD8, GTF2I,
ATP5F1EP2, MED1, PRR15L, EFNA3, FOXC1, LTB4R, DGKQ, PRSS30P, AMY2A, ARSJ, IL1RAPL2, CFD, ZNF217, POMC, MFAP1, ATP2A2, BMP8A, SEC13, SLC39A7, STAT3, RNF113A, PMM1, HECTD1, PNLIP, EAF2,
RAP2A, TIMM50, LPCAT2, MED20, SOX6, SLC13A1, XRN2, H3C10, SLC22A9, NECTIN4, ICAM4, CPPED1, HOXB4, FFAR3, TSC22D2, HOXD11, HK2, CCNT1, SLC16A8, GPA33, HMGXB4, NFE2L2, NECAB2, INPP5D, MOS,
TRIP4, KLK8, FOXE3, CPE, TPCN2, GJC1, PTGIR, NECTIN2, EIF3I, RIOK1, TRIM50, PHB2, CBX6, KAT6A, CSK, PPP2CA, SIRT7, SMG6, MTHFR, MAP3K15, EPHA5, APOBEC3G, NDUFB7, DOCK5, HLA-E,
PAPSS2, OTUB2, JAG2, ZNF32, PRDM7, TRIML1, ZNF655, POLR2B, OR52B2, FARS2, PPP1R15B, SLC6A7, TFAP2C, PRDM2, S100A3, EPRS1, NR1H3, IGF1R, POLR2A, GYS1, MED30, MPPE1, AP2S1, OR13A1, CITED4,
AIPL1, ABCC11, HTR6, GPX5, FOXA1, GPN3, IQGAP1, TIPRL, PHB1, FBXO5, KCNG4, SLC25A22, WNK1, UBE2J2, MED14, SSBP4, GDF10, GUK1, EIF2B4, VPS13D, GNG7, PPP3CA, PSMC4, NID1, CES5A,
ATP5MF-PTCD1, CBX7, FOXD3, WNT7B, ENC1, RPN1, HMGB1, CBLL1, CCNDBP1, PLEKHG1, CYP4F22, NLGN4X, CDCA8, TECTA, OVOL1, FAU, TOMM40, ARHGEF2, IRF2BP1, NOTCH3, EIF2B1, LEFTY1, IGFBP4, BIRC2, PPP2R3B,
IRF9, TRMT1, COPE, CRCP, CHDH, NMNAT3, EEF1D, BATF2, VAPA, THRA, ATP5PD, AEBP1, NKX2-2, CST11, EBF2, EIF4A1, SAMD4B, ASPH, POLR1C, OTUD7B, HOXC10, GUCA2A, NPHP4, RHEB, RARB,
POLR2I, EFNA2, SP3, LEFTY2, NAPEPLD, RTP1, MTA1, OLFML2B, EGR2, NCOA3, CBLIF, GFOD1, TNFAIP8L2-SCNM1, SOD3, NAPA, SNRNP70, GBA2, SLC36A2, LPAR2, DIO2, HSPD1, LCN15, UGCG, DDR2, NAA15,
BLOC1S1-RDH5, NXF1, H3-4, PRDM1, SP5, RFC2, GDF11, EVX1, CHI3L2, PHKG1, ADIPOR1, NUP54, VPS13B, FREM1, BCL2L10, PLSCR1, RGSL1, WDR18, MUSK, MERTK, PPRC1, ERCC1, P2RX7, RIMS3, MYF6,
CISH, ERG, SKA2, TCF4, RANBP2, NR6A1, MICAL2, DNM2, SLC12A3, RAP2C, SP8, NRP2, KIF17
